Organism: Homo sapiens
Source: Enrichr library PFOCR Pathways 2023
Set type: genes read from a pathway figure of a published paper
Resource: https://pfocr.wikipathways.org/

Genes (47):
- ATF1 (activating transcription factor 1)
- ATF1-PS
- ATM (ATM serine/threonine kinase)
- ATR (ATR checkpoint kinase)
- BARD1 (BRCA1 associated RING domain 1)
- BRCA1 (BRCA1 DNA repair associated)
- BTRC (beta-transducin repeat containing E3 ubiquitin protein ligase)
- CCND1 (cyclin D1)
- CCNH (cyclin H)
- CDC25A (cell division cycle 25A)
- CDC25B (cell division cycle 25B)
- CDC25C (cell division cycle 25C)
- CDK2 (cyclin dependent kinase 2)
- CDK4 (cyclin dependent kinase 4)
- CDK6 (cyclin dependent kinase 6)
- CDK7 (cyclin dependent kinase 7)
- CDKN1A (cyclin dependent kinase inhibitor 1A)
- CDKN1B (cyclin dependent kinase inhibitor 1B)
- CHEK1 (checkpoint kinase 1)
- CHEK2 (checkpoint kinase 2)
- CREB5 (cAMP responsive element binding protein 5)
- CUL1 (cullin 1)
- GADD45A (growth arrest and DNA damage inducible alpha)
- H2AX (H2A.X variant histone)
- HDAC3 (histone deacetylase 3)
- HUS1 (HUS1 checkpoint clamp component)
- MSH2 (mutS homolog 2)
- NBN (nibrin)
- POLL (DNA polymerase lambda)
- RAD1 (RAD1 checkpoint DNA exonuclease)
- RAD17 (RAD17 checkpoint clamp loader component)
- RAD50 (RAD50 double strand break repair protein)
- RAD9A (RAD9 checkpoint clamp component A)
- RB1 (RB transcriptional corepressor 1)
- RBBP8 (RB binding protein 8, endonuclease)
- SKP1 (S-phase kinase associated protein 1)
- SKP2 (S-phase kinase associated protein 2)
- SMARCD3 (SWI/SNF related BAF chromatin remodeling complex subunit D3)
- TFDP1 (transcription factor Dp-1)
- TLK2 (tousled like kinase 2)
- TOP2A (DNA topoisomerase II alpha)
- TP53 (tumor protein p53)
- TP53BP1 (tumor protein p53 binding protein 1)
- TRP53BP1
- TUBG1 (tubulin gamma 1)
- YWHAE (tyrosine 3-monooxygenase/tryptophan 5-monooxygenase activation protein epsilon)
- YWHAZ (tyrosine 3-monooxygenase/tryptophan 5-monooxygenase activation protein zeta)

Gene set: PMC3543090 F4
Study: PMC3543090
